Relations of Homo sapiens YARS1 in MSigDB transcription factor motif sets, through Pathway Commons

YARS1 has its expression controlled by ALX1; ELK1; ETS2; GATA1; HNF1A; LEF1; MAZ; MEF2A; MEIS1; MYOD1; MYOG; NF1; NR3C1; PAX3; PAX6; PPARA; REPIN1; SP1; STAT4; TCF3; TCF4; TRAF4; ZEB1; ZIC1; ZIC2.